Organism: Homo sapiens
Source: Rat Genome Database disease ontology annotations
Evidence codes: IAGP association of genotype and phenotype

Genes annotated directly (1):
- NSMCE2 (NSE2 SUMO ligase component of SMC5/6 complex): IAGP from ClinVar; IAGP from OMIM; IAGP from ClinVar PMID:25105364; 2 more

Disease: Seckel syndrome 10
A Seckel syndrome that has material basis in compound heterozygous mutation in the NSMCE2 gene on chromosome 8q24.
Identifier: DOID:0070008
Synonyms: NSMCE2-RELATED CONDITION; SCKL10
Parent terms: is a Seckel syndrome
